Organism: Dictyostelium discoideum
Source: Gene Ontology annotations
Aspect: biological process
Evidence codes: IEA electronic annotation

Genes annotated directly (1):
- pgs1 (phosphatidylglycerophosphate synthase 1): involved in, IEA

Further genes annotated to more specific terms (2):
DDB_G0277049, DDB_G0284687

GO term: phosphatidylglycerol biosynthetic process
The chemical reactions and pathways resulting in the formation of phosphatidylglycerols, any of a class of phospholipids in which the phosphatidyl group is esterified to the hydroxyl group of glycerol.
Identifier: GO:0006655
Synonyms: phosphatidylglycerol anabolism; phosphatidylglycerol biosynthesis; phosphatidylglycerol formation; phosphatidylglycerol synthesis
Parent terms: is a phosphatidylglycerol metabolic process; is a glycerophospholipid biosynthetic process
Child terms with annotated genes: cardiolipin biosynthetic process (3)
